Organism: Homo sapiens
Source: GeneSigDB
Tissue: Lung not cancer
Study organism: Human
Platform: affy_HuGeneFL
Source paper: PMID 16520944, Table11

Genes (13):
MSR1, CSF1, CCL2, RXRB, HSPA2, LCN2, PGD, G6PD, MMP12, LAMA2, GSR, A2M, CD36

Signature: Lung_not_cancer_Heguy06_13genes
Table 1. Genes previously noted to be associated with smoking and/or COPD that were observed to be up- or down-regulated in the alveolar macrophages of smokers compared to nonsmokers
